Organism: Rattus norvegicus
Source: Alliance of Genome Resources disease annotations
Evidence codes: IEA electronic annotation

Associated genes (1):
- Pmpca (peptidase, mitochondrial processing subunit alpha): implicated via orthology, IEA based on PMPCA (Hsa)

Disease: autosomal recessive spinocerebellar ataxia 2
An autosomal recessive cerebellar ataxia that is characterized by juvenile onset of progressive cerebellar ataxia, axonal sensorimotor peripheral neuropathy, and increased serum alpha-fetoprotein, and has material basis in homozygous or compound heterozygous mutation in the senataxin gene on chromosome 9q34.
Identifier: DOID:0080061
Synonyms: Cerebellar Hypoplasia, Nonprogressive Norman Type; Cerebelloparenchymal Disorder III; congenital cerebellar granular cell hypoplasia and mental retardation; CPD3; CPD III; PMPCA-RELATED CONDITION
Parent terms: is a autosomal recessive cerebellar ataxia; is a primary cerebellar degeneration
